Organism: Homo sapiens
Source: Harmonizome dataset GeneRIF Biological Term Annotations
Set type: biological term
Association: gene-biological term associations from literature-supported statements describing functions of genes
Measurement: association by literature curation

Genes (85):
ADCYAP1, PABPC1, GIT1, VAV2, GRB2, NEBL, ZYX, IL4, NAA10, MAPK1, BCL2, ARF6, RAC1, LPXN, BCAR1, TGFB1I1, PDCD10, RPS27, GDF9, ARFGAP3, NAPA, MYOC, NDEL1, CTNNB1, PTK2B,
EXOC2, ITGB1, HDAC6, PARVB, MAP3K2, PAK1, SRC, HGF, EZH2, FSCN1, IL13, EGFR, NEK3, IGF1R, PTK2, PTK6, RAPGEF3, CDC42, CDH2, NRP2, RHOA, P2RY2, GIT2, VTN, TLN1,
PTPRT, ITGA4, MAPK3, DLC1, PTPN11, MAPK8, TMPRSS6, CXCR1, SMAD3, PECAM1, RNF5, ILK, RACK1, PRKACA, EZR, SDC1, CXCR2, KRAS, CYTH2, FN1, BSG, ARHGEF7, AKT1, ST6GAL1, COL1A1,
GAB1, MMP14, VCL, TGFB1, PXN, LYN, SORBS1, IL32, STK24, PRKD3

Gene list: paxillin
